Organism: Drosophila melanogaster
Source: Gene Ontology annotations
Aspect: biological process
Evidence codes: IGI genetic interaction; IMP mutant phenotype

Genes annotated directly (3):
- tn (thin): involved in, IMP PMID:32223900
- sima (similar): involved in, IMP (happens during response to bacterium; occurs in hemocyte (sensu Arthropoda)) PMID:31609200
- Uch (Ubiquitin carboxy-terminal hydrolase): involved in, IGI with CG5676 PMID:34244144

Further genes annotated to more specific terms (1):
- Pfrx (6-phosphofructo-2-kinase)

GO term: positive regulation of glycolytic process
Any process that activates or increases the frequency, rate or extent of glycolysis.
Identifier: GO:0045821
Synonyms: up regulation of glycolysis; up-regulation of glycolysis; upregulation of glycolysis
Parent terms: is a regulation of glycolytic process; is a positive regulation of purine nucleotide catabolic process; is a positive regulation of carbohydrate metabolic process; is a positive regulation of ATP metabolic process
Regulates: positively regulates glycolytic process
Child terms with annotated genes: positive regulation of glycolytic process through fructose-6-phosphate (1)
